Defective CYP2U1 causes Spastic paraplegia 56, autosomal recessive (SPG56)
Homo sapiens, Harmonizome dataset Reactome Pathways

Set type: pathway
Association: protein-pathway associations from curated pathways
Measurement: association by literature curation

Genes (78):
- ACSS1 (acyl-CoA synthetase short chain family member 1)
- ACSS2 (acyl-CoA synthetase short chain family member 2)
- ADH1A (alcohol dehydrogenase 1A (class I), alpha polypeptide)
- ADH1B (alcohol dehydrogenase 1B (class I), beta polypeptide)
- ADH1C (alcohol dehydrogenase 1C (class I), gamma polypeptide)
- ADH4 (alcohol dehydrogenase 4 (class II), pi polypeptide)
- ADH6 (alcohol dehydrogenase 6 (class V))
- ADH7 (alcohol dehydrogenase 7 (class IV), mu or sigma polypeptide)
- ALDH1A1 (aldehyde dehydrogenase 1 family member A1)
- ALDH2 (aldehyde dehydrogenase 2 family member)
- CYP11A1 (cytochrome P450 family 11 subfamily A member 1)
- CYP11B1 (cytochrome P450 family 11 subfamily B member 1)
- CYP11B2 (cytochrome P450 family 11 subfamily B member 2)
- CYP17A1 (cytochrome P450 family 17 subfamily A member 1)
- CYP19A1 (cytochrome P450 family 19 subfamily A member 1)
- CYP1A1 (cytochrome P450 family 1 subfamily A member 1)
- CYP1A2 (cytochrome P450 family 1 subfamily A member 2)
- CYP1B1 (cytochrome P450 family 1 subfamily B member 1)
- CYP21A2 (cytochrome P450 family 21 subfamily A member 2)
- CYP24A1 (cytochrome P450 family 24 subfamily A member 1)
- CYP26A1 (cytochrome P450 family 26 subfamily A member 1)
- CYP26B1 (cytochrome P450 family 26 subfamily B member 1)
- CYP26C1 (cytochrome P450 family 26 subfamily C member 1)
- CYP27A1 (cytochrome P450 family 27 subfamily A member 1)
- CYP27B1 (cytochrome P450 family 27 subfamily B member 1)
- CYP2A13 (cytochrome P450 family 2 subfamily A member 13)
- CYP2A6 (cytochrome P450 family 2 subfamily A member 6)
- CYP2A7 (cytochrome P450 family 2 subfamily A member 7)
- CYP2B6 (cytochrome P450 family 2 subfamily B member 6)
- CYP2C18 (cytochrome P450 family 2 subfamily C member 18)
- CYP2C19 (cytochrome P450 family 2 subfamily C member 19)
- CYP2C8 (cytochrome P450 family 2 subfamily C member 8)
- CYP2C9 (cytochrome P450 family 2 subfamily C member 9)
- CYP2D6 (cytochrome P450 family 2 subfamily D member 6 (gene/pseudogene))
- CYP2E1 (cytochrome P450 family 2 subfamily E member 1)
- CYP2F1 (cytochrome P450 family 2 subfamily F member 1)
- CYP2J2 (cytochrome P450 family 2 subfamily J member 2)
- CYP2R1 (cytochrome P450 family 2 subfamily R member 1)
- CYP2S1 (cytochrome P450 family 2 subfamily S member 1)
- CYP2U1 (cytochrome P450 family 2 subfamily U member 1)
- CYP2W1 (cytochrome P450 family 2 subfamily W member 1)
- CYP39A1 (cytochrome P450 family 39 subfamily A member 1)
- CYP3A4 (cytochrome P450 family 3 subfamily A member 4)
- CYP3A43 (cytochrome P450 family 3 subfamily A member 43)
- CYP3A5 (cytochrome P450 family 3 subfamily A member 5)
- CYP3A7 (cytochrome P450 family 3 subfamily A member 7)
- CYP46A1 (cytochrome P450 family 46 subfamily A member 1)
- CYP4A11 (cytochrome P450 family 4 subfamily A member 11)
- CYP4A22 (cytochrome P450 family 4 subfamily A member 22)
- CYP4B1 (cytochrome P450 family 4 subfamily B member 1)
- CYP4F11 (cytochrome P450 family 4 subfamily F member 11)
- CYP4F12 (cytochrome P450 family 4 subfamily F member 12)
- CYP4F2 (cytochrome P450 family 4 subfamily F member 2)
- CYP4F22 (cytochrome P450 family 4 subfamily F member 22)
- CYP4F3 (cytochrome P450 family 4 subfamily F member 3)
- CYP4F8 (cytochrome P450 family 4 subfamily F member 8)
- CYP51A1 (cytochrome P450 family 51 subfamily A member 1)
- CYP7A1 (cytochrome P450 family 7 subfamily A member 1)
- CYP7B1 (cytochrome P450 family 7 subfamily B member 1)
- CYP8B1 (cytochrome P450 family 8 subfamily B member 1)
- FDX1 (ferredoxin 1)
- FDX2 (ferredoxin 2)
- FDXR (ferredoxin reductase)
- FMO1 (flavin containing dimethylaniline monoxygenase 1)
- FMO2 (flavin containing dimethylaniline monoxygenase 2)
- FMO3 (flavin containing dimethylaniline monoxygenase 3)
- MAOA (monoamine oxidase A)
- MAOB (monoamine oxidase B)
- NCOA1 (nuclear receptor coactivator 1)
- NCOA2 (nuclear receptor coactivator 2)
- NR1H4 (nuclear receptor subfamily 1 group H member 4)
- PAOX (polyamine oxidase)
- POMC (proopiomelanocortin)
- PTGIS (prostaglandin I2 synthase)
- PTGS1 (prostaglandin-endoperoxide synthase 1)
- RXRA (retinoid X receptor alpha)
- SMOX (spermine oxidase)
- TBXAS1 (thromboxane A synthase 1)
